Organism: Schizosaccharomyces pombe
Source: Gene Ontology annotations
Aspect: molecular function
Evidence codes: IDA direct assay

Genes annotated directly (1):
- zfs1 (zinc finger protein): enables, IDA (has input puc1; part of negative regulation of conjugation with cellular fusion) PMID:29084823

GO term: RNA sequestering activity
Binding to a specific RNA molecule to prevent it from interacting with other partners or to inhibit its localization to the area of the cell or complex where it is active.
Identifier: GO:0140610
Parent terms: is a molecular sequestering activity
